# regulation of complement-dependent cytotoxicity (GO:1903659)

Organism: Mus musculus
Source: miEAA, GO Annotations indirect mature

microRNAs (6):
mmu-miR-214-3p, mmu-miR-3082-5p, mmu-miR-5101, mmu-miR-5110, mmu-miR-680, mmu-miR-761
